core part of DTg
Mus musculus, Enrichr library Allen Brain Atlas

Set type: genes expressed above or below the brain average in a brain structure
Resource: http://www.brain-map.org/

Up-regulated or higher (301):
Abat, ADH1C, Agr3, Ak7, Aldh4a1, Aldh5a1, Als2, Ankrd24, Ankrd34b, Ankrd6, Aqp1, Aqp4, Arhgap12, Arhgef15, Armc2, Ascc1, Atf7, Atg2b, Axl, Bbx, Bcam, Bet1, Brca1, C14ORF166, C14ORF93,
C16ORF90, C19ORF44, C1ORF189, C1ORF192, C1qb, C20ORF96, C22ORF23, C2ORF40, C4ORF17, Ca12, Ca14, Ca9, Cab39l, Capsl, Carmil3, Castor2, Cbfb, Ccdc125, Ccdc146, Ccdc78, Ccl28, Cct4, Cd3e, Cd82, Cdh15,
Cdh22, Cdhr4, Cds2, Cfap100, Chrna5, Chrna7, Clcn5, Cldn1, Cldn5, Clec4n, Cntnap4, Cobll1, Colgalt1, Corin, Crip3, Gip, Cul4b, Cxcr4, Dbh, Ddx3y, Decr2, Dgat1, Dgka, Dgkq, Dlec1,
Dnai3, Dnajc12, Dok2, Drc11, Dsg2, Dtna, Dynlt4, Eci1, Ednra, Egflam, Emx2, En1, Enkur, Eogt, Epas1, Fabp1, Fam107a, Fam149a, Fdft1, Fgd5, Fgfr3, Fign, Foxa2, Foxj1, Frmd4a,
Frmpd2, Gabra6, Gad2, Gdpd2, Get1, Gfral, Ghrl, Gja1, Gm2a, Gng13, Gng5, Got1l1, Gp1bb, Gpc5, Gpld1, Gpr171, Gpr62, Gpr63, Gpr65, Gprc5c, Gpx3, Gtsf1, Hbegf, Hdac10, Hdac6,
Hnrnpa2b1, Hoxc9, Hsd17b12, Htr1a, Icmt, Idh2, Ift70b, Ift81, Igfbp2, Inpp5f, Insig1, Ints8, Iqcf1, Ism1, Itih3, Kcnj13, Kcnmb1, Kcp, Kctd8, Kif26a, Lamp3, Lax1, Lfng, Lhfpl3, Lhx1,
Lonrf3, Loxl1, Lrrc36, Lrrc43, Lrrc46, Ltbp3, Maob, Map4k2, Mapk15, Marchf8, Mastl, Mccc1, Meig1, Mmp28, Mthfd2l, Mybph, Naa16, Nagpa, Nat8b-ps, Nbr1, Nedd1, Nfkb1, Nfkbil1, Nhlh2, Nlrc4,
Npr2, Nsfl1c, Nubp2, Oat, Odad1, Odad2, Opn3, OR4C45, Or52d1, Otor, Otp, Oxa1l, P4htm, Pank4, Parn, Pax3, Pax7, Pbxip1, Phb1, Pkp3, Plekhg4, Pnma8b, Polr3k, Ppil6, Ppp1r16a,
Prmt2, Prpf40b, Psd2, Psma6, Pygo1, Raph1, Rbm3, Rere, Rgma, Rgs5, Rhoc, Rimklb, Rnf103, Rnf111, Rnf166, Rnh1, Rpl37a, Rps6, S1pr3, Sall3, Saxo4, Cd36, Scgn, Scrib, Sec24a,
Selenon, Sema3b, Sema6c, Sergef, Serpinb7, Slc10a4, Slc22a3, Slc24a5, Slc2a1, Slc30a4, Slc32a1, Slc6a1, Slc6a4, Slc72a1, Slit2, Smyd3, Sox2, Sox5, Sp8, Spag16, Spag4, Spag6, Spata18, Spata24, St8sia6,
Stard4, Steap4, Stk17b, Stk33, Susd2, Sycp2, Taf1d, TAS2R41, TAZ, Tbc1d8b, Tcn2, Tcta, Tekt1, Tgfbr2, Tjp3, Tm4sf1, Tmco1, Tmem204, Tmem212, Tmem47, Tmprss11a, Tnfsf18, Tph2, Trp53, Trpm3,
Tspan32, Ttc12, Ttll8, Ttll9, Tubgcp3, Ubap2, Ubr4, Ubxn10, Ucn, Ulk4, Umod, Vapb, Vcam1, Vit, Vwa3a, Wdr64, Wfdc2, Wrap53, Yars2, Zbtb2, Zbtb4, Zdbf2, ZNF566, ZNF616, ZNF799,
Zscan29

Down-regulated or lower (300):
Aadat, Ccs, Ccdc154, Twf1, Zcchc24, Gbp4, Syncrip, Klhl10, Tia1, N4bp2l1, Shisa4, Scamp2, Zfp296, Cldn17, Vps54, Fgg, Or51f2, Tmem38b, Sele, Tbc1d10a, Fam167b, Mettl4, Hsd17b1, Gabra5, Riiad1,
Cdc20, Fam110a, Dmrt3, Pdss2, Cep290, Miox, Crlf1, Fabp6, Rangrf, Fbxo32, Uba1, Heyl, Lrrc40, F2rl1, Sycn, Pde6a, Tcap, Lenep, Egln3, Omd, Rnf213, Cgrrf1, Grk1, Gnrhr, Trarg1,
C14ORF39, C1ORF162, Rnaseh2b, OR11L1, Sds, Arhgap30, Tlr6, Zscan20, Apoh, Esrp2, Slc30a8, Slc41a2, Mtmr2, Pkd1l3, Haus7, Nek7, Nudt13, Lrrc66, Dctpp1, Carhsp1, Hycc2, C15ORF48, Cwc15, OR1I1, Usp1,
Gkn1, Cdkl3, Sfxn2, Itprip, Sost, Adam2, Arr3, Il23r, Klk8, Nmi, Ung, Dnm2, C9ORF116, F10, Hipk4, Arpp19, Nmrk1, Ccdc73, Itgam, Or52b2, Fancd2, Ctsw, Fam78a, Abca12, Slc12a4,
Hscb, Ctrc, Larp4b, Trim54, Bmp2k, Yipf4, Dele1, Eif3b, Sack1e, Npl, Alpi, C10ORF82, Cdh19, Eif1ad, Cd302, Zfp36, Ern1, Ace2, Dsc1, Extl3, Eif6, Nudt1, Tcl1, Apof, Ftsj1,
Tmem128, Cidec, Zfp14, Parp2, Il31ra, Lyg2, Fndc7, Evpl, Tmem167, Limk1, Mfng, APOBEC3B, Lrp4, Rcc1, Vmo1, Nol11, Prr5, Herc6, Padi6, Fam98a, Ptgr1, Obscn, Parp9, Txnl4b, Trib2,
Mad2l2, Bcl2l13, Cwf19l1, Cpa1, Pou4f2, Bet1l, Bhlha15, Gmppb, Spaca1, Orc4, Tmigd1, Reep4, Pdzk1, Dmrt1, Ankrd2, Lipm, Rbm12, Art1, Lhx6, Zpld1, Golga4, Camk1d, Syngr4, Zc3h12d, Scgb1a1,
Mc2r, Cpb1, Pfas, Il36b, Nxph2, Cd96, Aoah, Ccdc17, Cpt1b, A1cf, Pacrgl, Or13g1, Zwilch, Ttc8, Cenpm, Guca2b, Gphb5, Fbxl18, Sowahd, Lnx2, Nxnl1, Slc23a1, Il13, Nadsyn1, Ebp,
Hs2st1, Pou4f3, Ccdc134, Tipin, Polr2h, Tmcc3, Il17rd, Mrgprx1, Nanp, Smc5, Nt5dc2, Sypl2, Fcrl1, Fbp1, Fzd1, Gna15, Ccdc157, Zfp518a, C19ORF24, Svbp, Il17b, C1ORF123, Triap1, Sf3b3, Cstf2t,
Atp23, Rpap2, Cyp39a1, Ube2i, Zbtb8a, Pop1, Clrn1, Morn2, Pfn3, Sec14l3, Crabp2, Serpina6, Ly96, Mgam, Thbs1, Col7a1, Il36g, Fbxl20, C9ORF43, Commd5, Usp43, Dcbld1, Tmem161b, Med25, Scn3a,
Wdr25, LOC728637, Trpa1, Arl6, P2ry12, Zfp90, Mab21l3, Asb11, Tap1, Pdcd1, Epo, Fam89b, Haus1, Tec, Vrk2, Satl1, Gsdmd, Gpr20, Get4, Il1rap, Plec, Nudt9, Mzt1, Castor1, Derl2,
Rps6kb1, Zbtb10, Phtf1, Cwc27, Lrrc61, Clca1, Plscr1, Arid3a, Prss35, Riok2, Icam2, Reep6, Il1a, Oxgr1, Gpr87, Taf4b, CYP4A22, Fgf6, C19ORF40, C8a, Cd5, Orc5, C6ORF15, Unc93a, Ddx46
